Organism: Homo sapiens
Source: Harmonizome dataset GeneRIF Biological Term Annotations
Set type: biological term
Association: gene-biological term associations from literature-supported statements describing functions of genes
Measurement: association by literature curation

Genes (8):
APP CBS FTH1 FXN HAMP ISCU MPO NGB

Gene set: ferrous
